Organism: Mus musculus (genes given as human orthologs)
Source: Harmonizome dataset MPO Gene-Phenotype Associations
Set type: phenotype
Association: gene-phenotype associations from phenotyping studies of knockout mice
Measurement: association by various assays depending on phenotype

Genes (13):
- ABL1 (ABL proto-oncogene 1, non-receptor tyrosine kinase)
- AKT3 (AKT serine/threonine kinase 3)
- APC2 (APC regulator of Wnt signaling pathway 2)
- ASTN1 (astrotactin 1)
- CDK5R1 (cyclin dependent kinase 5 regulatory subunit 1)
- LYST (lysosomal trafficking regulator)
- PLXNA2 (plexin A2)
- PLXNB2 (plexin B2)
- POMK (protein O-mannose kinase)
- POU1F1 (POU class 1 homeobox 1)
- RORA (RAR related orphan receptor A)
- SEMA4C (semaphorin 4C)
- UNC5C (unc-5 netrin receptor C)

Gene list: ectopic cerebellar granule cells
granule cell body resides in a place other than the external or internal granule layer of the cerebellum (Mammalian Phenotype Ontology, MP_0002762)
Link: http://www.informatics.jax.org/searches/Phat.cgi?id=MP:0002762
